Phenytoin
Homo sapiens, Harmonizome dataset CTD Gene-Chemical Interactions

A imidazolidine-2,4-dione that consists of hydantoin bearing two phenyl substituents at position 5. (Chemical Entities of Biological Interest Ontology, CHEBI_8107)

Link: http://ctdbase.org/detail.go?type=chem&acc=D010672
Set type: chemical
Association: gene-chemical associations by manual literature curation
Measurement: association by literature curation

Genes (67):
ABCB1, ABCC1, ABCC2, ACHE, AHR, AR, ATM, BCL2, CALCA, CAT, CCL2, CDKN1A, CKM, CTSB, CTSL, CYP19A1, CYP1A2, CYP2B6, CYP2C19, CYP2C9, CYP2D6, CYP2E1, CYP3A4, EPHX1, ESR1,
F2, FGFR2, FOS, GLUL, GSTM1, GUSB, HLA-B, HMGB1, HOXA2, IFNG, IL17A, IL1B, ITGA2, ITGB1, KCNH2, KYAT1, MAPK1, MAPK3, MKI67, MYC, NCOA1, NFKB1, NFKBIA, NR1I2, NR1I3,
NR3C1, OPRM1, PDGFB, POR, POU3F1, PRKDC, PRL, PTH, RELA, SCN1A, SCN1B, SCN2A, SCN3A, SELE, SERPINC1, TIMP1, UGT1A1
